Organism: Gallus gallus
Source: Gene Ontology annotations
Aspect: molecular function
Evidence codes: IEA electronic annotation

Genes annotated directly (1):
- ALG9 (ALG9, alpha-1,2-mannosyltransferase): enables, IEA

GO term: dol-P-Man:Man(8)GlcNAc(2)-PP-Dol alpha-1,2-mannosyltransferase activity
Catalysis of the reaction: an alpha-D-Man-(1->2)-alpha-D-Man-(1->2)-alpha-D-Man-(1->3)-[alpha-D-Man-(1->2)-alpha-D-Man-(1->3)-[alpha-D-Man-(1->6)]-alpha-D-Man-(1->6)]-beta-D-Man-(1->4)-beta-D-GlcNAc-(1->4)-alpha-D-GlcNAc-diphospho-di-trans,poly-cis-dolichol + a di-trans,poly-cis-dolichyl beta-D-mannosyl phosphate = an alpha-D-Man-(1->2)-alpha-D-Man-(1->2)-alpha-D-Man-(1->3)-[alpha-D-Man-(1->2)-alpha-D-Man-(1->3)-[alpha-D-Man-(1->2)-alpha-D-Man-(1->6)]-alpha-D-Man-(1->6)]-beta-D-Man-(1->4)-beta-D-GlcNAc-(1->4)-alpha-D-GlcNAc-diphospho-di-trans,poly-cis-dolichol + a di-trans,poly-cis-dolichyl phosphate + H+.
Identifier: GO:0052918
Parent terms: is a alpha-1,2-mannosyltransferase activity; is a GlcNAc(2)-PP-Dol mannosyltransferase activity
